Gene list: PMC2631308__F1
Species: Homo sapiens
Database: Harmonizome dataset PFOCR Pathway Figure Associations 2023
Description: Insulin resistance (Pathway Figure Optical Character Recognition, )
Study: PMC2631308
Link: https://pfocr.wikipathways.org/figures/PMC2631308__F1.html
Set type: pathway

Genes (7):
- IRS1 (insulin receptor substrate 1)
- FOXO1 (forkhead box O1)
- INSR (insulin receptor)
- FAS (Fas cell surface death receptor)
- AKT2 (AKT serine/threonine kinase 2)
- TG (thyroglobulin)
- IRS2 (insulin receptor substrate 2)
